GO term: proton transmembrane transporter activity
Species: Nakaseomyces glabratus CBS 138
Database: Gene Ontology annotations
Description: Enables the transfer of a proton from one side of a membrane to the other.
Identifier: GO:0015078
Synonyms: hydrogen ion transmembrane transporter activity; proton transporter activity
Parent terms: is a monoatomic cation transmembrane transporter activity
Child terms with annotated genes: cytochrome-c oxidase activity (7); quinol-cytochrome-c reductase activity (1); proton channel activity (4); proton-transporting ATPase activity, rotational mechanism (10); metal cation:proton antiporter activity (2)
Aspect: molecular function
Evidence codes: IEA electronic annotation

Genes annotated directly: enables, IEA (9):
CAGL0H05489g, CAGL0H04191g, CAGL0K02409g, ATP7, CAGL0H07023g, CAGL0I01562g, CAGL0L05126g, CAGL0E06204g, CAGL0J00627g

Further genes annotated to more specific terms (20):
ATP16 ATP6 ATP8 ATP9 CAGL0D04048g CAGL0E05346g CAGL0F08987g CAGL0G07337g CAGL0H03938g CAGL0M10549g Cgai1 Cgai2 Cgai3 CNH1 COX1 COX2 COX3 cytB VMA1 VMA13
